Annular pancreas
Homo sapiens, Enrichr library Rare Diseases AutoRIF ARCHS4 Predictions

Set type: genes associated with a disease
Resource: https://amp.pharm.mssm.edu/geneshot/

Genes (200):
ABL1, ACIN1, ACTN4, ADAMTS2, ADCY6, ADGRA2, AHNAK, AKT1, ANKRD52, AP3D1, ARHGAP35, ARHGEF16, ARHGEF17, ATN1, ATP2B4, ATP8B1, ATRN, BCAR1, BLTP2, C6orf89, CANT1, CAPN5, CDC42BPB, CDC42EP5, CDH17,
CDX1, CEP170B, CHPF, CHPF2, CKAP4, CNOT12, COL12A1, COL16A1, COL1A1, COL3A1, COL5A2, COL6A1, COL6A2, COL6A3, CREB3L1, CTDSP2, CTNNA1, CTNND1, DAB2IP, DAG1, DDX17, DNM2, DOCK1, DVL3, DYNC1H1,
EFEMP2, EMILIN1, EP400, EPCAM, EPS8L3, EVC, EXT2, FAM168B, FAM3D, FBN1, FCGBP, FKBP10, FKBP9, FLNA, FLNB, FSTL1, FUT3, GAK, GALNT5, GANAB, GAS6, GATA6, GBF1, GCN1, GNA11,
GOLGA2, GPA33, GPR107, GTF3C1, H6PD, HDLBP, HEPH, HERC2, HIRA, HNF4A, HSD11B2, HSPG2, HTT, HUWE1, INF2, INPPL1, JCAD, KDELR2, KDM5C, KIF13A, KIRREL1, KRT20, LAMB1, LAMB2, LAMC1,
LASP1, LGALS4, LMO7, LOXL2, LRP1, LRP5, MACF1, MAST2, MBTPS1, MEGF8, MGAT4B, MICAL2, MINK1, MISP, MLEC, MOGS, MPRIP, MRC2, MUC13, MXRA5, MXRA8, MYH14, MYH9, MYL9, MYO1C,
MYO1D, MYO5B, NBL1, NCOR2, NDST1, NEO1, NFE2L1, NIBAN2, NID1, NUCB1, NUMA1, P4HB, PARVA, PCOLCE, PDGFRB, PICALM, PKD1, PKD1P1, PLCB3, PLXNB2, POFUT2, PRPF8, PRR15L, PRRC2A, PRRC2B,
PTK7, PXDN, RAB11FIP5, RAI1, RP11-958N24.1, RRBP1, RUSF1, SBF1, SCARF2, SDF4, SEC16A, SEC24D, SEC61A1, SELENON, SERPINH1, SH3PXD2A, SKI, SLC12A4, SLC39A7, SLC4A2, SNX33, SPTAN1, SPTBN1, SRCAP, SREBF2,
SRRM2, ST14, SUPT6H, SURF4, TAGLN, TAOK2, TEAD1, TGOLN2, TIMP2, TLN1, TM9SF3, TMEM54, TNRC18, TRAM2, TRIO, TRIP12, TRRAP, TSPAN8, UBR4, UPF1, USH1C, VPS13D, ZC3H7B, ZDHHC5, ZSWIM8
